LINC00665 (long independently transcribed non-coding RNA 665)
Homo sapiens, LncTarD

Positively regulated targets (10):
- E2F3 (E2F transcription factor 3): Non-small cell lung cancer, ceRNA(miR-138-5p), cell proliferation(+);cell invasion(+); PMID 32403047
- ATF1 (activating transcription factor 1): Colorectal cancer, ceRNA(miR-9-5p), cell migration(+);cell proliferation(+);cell invasion(+);apoptosis process(-); PMID 32776307
- YBX1 (Y-box binding protein 1): Lung adenocarcinoma, histone modification, angiogenesis(+); PMID 32423800
- PAK2 (p21 (RAC1) activated kinase 2): Colorectal cancer, ceRNA(miR-126-5p), cell proliferation(+);apoptosis process(-); PMID 33878735
- MAP4K3 (mitogen-activated protein kinase kinase kinase kinase 3): Hepatocellular carcinoma, ceRNA(miR-186-5p), cell viability(+);apoptosis process(-);cell autophagy(-); PMID 31433582
- ANGPT4 (angiopoietin 4): Lung adenocarcinoma, transcriptional regulation, angiogenesis(+); PMID 32423800
- ANGPTL3 (angiopoietin like 3): Lung adenocarcinoma, transcriptional regulation, angiogenesis(+); PMID 32423800
- AKR1B10 (aldo-keto reductase family 1 member B10): Lung adenocarcinoma, ceRNA(miR-98), cell migration(+);cell proliferation(+);cell metastasis(+);epithelial to mesenchymal transition(+);ERK signaling pathway(+); PMID 30692511
- FZD3 (frizzled class receptor 3): Colorectal cancer, ceRNA(miR-126-5p), cell proliferation(+);apoptosis process(-); PMID 33878735
- VEGFA (vascular endothelial growth factor A): Lung adenocarcinoma, transcriptional regulation, angiogenesis(+); PMID 32423800
